fatty acid oxidation (GO:0019395)
Drosophila melanogaster, FlyEnrichr library GO Biological Process GeneRIF Predicted zscore

Set type: genes predicted for the term from their co-expression with genes already linked to it

Genes (80):
Aldh, ALiX, alpha-PheRS, ArfGAP1, Arp1, Ask1, Atg9, awd, beta-PheRS, betaTub97EF, bgm, cathD, CG6178, cyc, Cyt-b5, D2hgdh, Debcl, Dredd, Efr, Eno, et, fbl, Fdh, fon, gammaCOP,
Gk1, GNBP3, Gpat4, Gtpx, HDAC6, Icmt, Idgf6, Idh, Indy, Ipk2, Jabba, Khc, Lsd-1, mEFTu1, Mfe2, mino, mmy, modSP, Mtpalpha, Mtpbeta, Myo61F, Nadk1b, Nup44A, Nurf-38, p38b,
parvin, Pdxk, Pkg21D, Prestin, pyd3, Rack1, Rift, Rpn10, Rpn3, Rpt2, SCOT, Scsalpha1, scu, Sec5, Sec61alpha, SelG, Shmt, Sod1, Sod2, Sply, Spn42Da, spok, Start1, sturkopf, TppII,
Trxr1, tsl, Usp5, wdp, whd
